# blepharophimosis - intellectual disability syndrome, SBBYS type

Organism: Homo sapiens
Source: GenCC gene-disease validity submissions

Genes (1):
- KAT6B (lysine acetyltransferase 6B): strong (autosomal dominant, Labcorp Genetics (formerly Invitae)) PMID:22077973 PMID:23436491; supportive (autosomal dominant, Orphanet) PMID:22715153 PMID:23236640; definitive (autosomal dominant, G2P) PMID:22077973 PMID:23436491

Identifier: MONDO:0011365
